Organism: Homo sapiens
Source: Enrichr library Orphanet Augmented 2021
Set type: genes associated with a disease
Resource: http://www.orphadata.org/

Genes (101):
KRT9, KRT8P18, RAET1L, PPP1R13L, ANXA8L1, SDR16C5, GPRC5A, KRT87P, PADI3, PADI1, ALOXE3, CLDN4, RAET1G, KRT8, KRT86, WNT7B, C19orf33, CDSN, KRT16, PLEK2, EVPL, FGFBP1, KRT85, FERMT1, LAMC2,
SYT8, MISP, HOXC13, KPNA7, KRT6B, ABCA12, IL22RA1, PLEKHN1, BTC, SERPINB5, RHOV, PHLDA2, PRSS22, S100A2, KRT32, HNRNPA1P33, NQO1, CYP24A1, TRIM16, TMEM184A, TNS4, S100A3, PTGES, ITGB4, AP1M2,
KRT80, KRT17, S100A14, PSORS1C1, FIBCD1, RHOD, LAMB3, KRT8P3, DKK1, S100A16, KLK5, GJB5, SACK1B, ATP6V0A4, GPR39, EDN2, TFAP2C, AREG, KRT84, KRT81, SULT2B1, KRT7, ADGRF4, CT62, CCNO,
GRB7, SP6, GRHL3, PKP3, B3GNT3, EPS8L2, IGFL1, ANXA8, KRT6A, TRIM29, DSG4, KRT89P, GPR87, KRT83, GJB3, TFAP2A, KRT18, AC112229, MST1R, ITGA3, HR, LURAP1L, KRT15, ITGB6, SFN,
MYEOV

Gene list: Monilethrix ORPHA:573
